Transcription factor: HOXD9 (homeobox D9)
Species: Homo sapiens
Database: DoRothEA, low-confidence levels D and E
Confidence scale: A (highest, curated) to E (lowest, predicted from motifs or co-expression)

Confidence E, positive mode of regulation (458):
TMEM68, UGT2B10, NPIPB3, IHO1, PEAK1, MTIF3, RIMS2, FRYL, XG, NELL2, CHMP3, WRN, GIGYF2, PLN, GLIS1, HOXA4, NDUFB8, PRPSAP2, RORB, SEC63, GPM6A, ZBTB8A, MEOX1, ARL4A, GPCPD1,
ZNF347, NRN1, HTR3E, PAPLN, GCFC2, EFCC1, CENPS-CORT, STAM, GHR, AKAP13, PRKAG2, UTP25, CDIN1, CDC42BPA, ZBTB8B, ZNF232, TFDP2, KLHL14, ZSWIM2, IRAK2, SH3D19, NFATC4, SPECC1L, C6orf118, NT5C1B-RDH14,
COP1, DDX42, ORMDL1, TMC1, SYAP1, PEG3, ZNF462, ZFC3H1, GP2, ANGEL2, HADHB, DUS4L, ZNF385C, TRIML2, RNF145, LATS1, ENPP2, RPRM, SPAG17, FSCN1, ACSS1, TAFA1, CHIC1, ZDHHC14, MAPK10,
CCDC141, MACROD2, TAS2R46, SLC18B1, GTPBP8, INSL4, FGF7, TMEM60, GMFG, HLX, LAS1L, ITGA6, LMNTD1, CDK18, UGT2B28, KRTAP19-2, CCDC66, LY6E, ANKRD42, DNAJC13, FAM13C, RNF128, KLF5, WNT6, SPECC1,
ITIH5, NPIPA5, VPS8, MAP2, ARCN1, SMARCA4, TBC1D16, PPIL1, AGMO, SMAD7, SEPHS1, EMX2, CLDN5, TMUB2, LMO2, GOLGA8O, CNEP1R1, TMEM244, CFHR1, RNF38, CLDN11, KDM5A, SLC2A11, CCPG1, HIC1,
SLC17A2, UBTF, OR2B3, FAM193B, DIAPH3, ANKRD18A, CDH1, ADAMTS19, HMGCR, C2CD2, AIM2, RBBP8, CD24, NPIPA1, SUN3, IMMT, PTP4A2, BTBD10, ANKRD13A, GAD2, ETV1, TBX6, OR56B4, SPATA7, GPR87,
TMPRSS11B, FHL1, MAP1B, HOXB3, DLG1, ATP8A2, CXCL9, TBC1D3H, GOLGA8J, FLT4, RXYLT1, LRRC31, PHTF2, PALLD, TMEM182, CACNA2D3, RARS1, USP3, ZNF844, FBXO47, CD34, PAGE2B, TSHZ1, ADAMTS16, PIGT,
TNPO1, NF1, FERD3L, DNM2, NAB1, EXD1, KPNA2, COL28A1, MACF1, NPIPB5, HMG20A, NFIA, STRIP2, RAI14, MON1A, TDRD7, TIPIN, ZCCHC2, RNF19A, RTN1, TSHZ2, RXFP1, SYTL3, PPP1R12A, PPP4R3B,
PIEZO2, NTS, PFKFB1, LUZP1, SENP6, CYP11B1, COL17A1, LIAT1, DOP1A, HMCN2, NPIPA3, SHPRH, RBPMS, PTPRZ1, DNAJC16, HIF1A, EQTN, MROH1, FPR3, ZZZ3, ADGRL2, TBX1, PDIA4, SLC9B2, TRMT11,
ACBD6, SPINK7, MFSD1, ARF4, KRR1, ZBTB40, NABP2, CSRP1, GOLGA8M, RAD17, CHAF1A, ZNF569, ABLIM3, MMUT, GOLGA8R, TIMP4, ADGRE5, SEC31B, ARNT, HLA-DQA2, PRKG1, FAM43B, NPIPA7, NAGK, ZNF641,
DTX3, RELN, MTSS1, CMTM7, NPTXR, DTNA, MPDZ, MAP3K5, GLUL, RRM2, STEAP2, NRXN1, QRFPR, ZNRF3, CDH12, APCS, ADGB, CLIC5, ZFYVE16, SLC16A4, TSTD2, DHX38, GSS, SP9, FZD10,
SAMSN1, TNRC6A, KIAA0586, VHL, GPR12, CDH17, MID1, DMTF1, EEIG2, TTC39C, VWA7, RBKS, PPFIA2, PHYHIPL, TMEM87A, CLEC10A, PDE2A, CEP192, RNF103, EPM2A, UGT2B11, RAD51AP1, ANAPC4, TMPO, CASP14,
ACTRT3, RAB9B, AOAH, TRIM7, CCDC150, ANKEF1, HOXD8, OR10H3, DLG2, OR8H2, FLNC, DCAF15, IGF2, COL8A1, VWA3B, CENPS, DARS1, COL4A5, FBLN2, FSAF1, KBTBD11, TAS2R30, COXFA4L2, DHX32, TRIM24,
PRR30, NR2F2, PDC, ESR1, SBSN, PAQR7, COL6A3, PRR5, NBEA, CHST10, HDAC10, C16orf82, PPARA, FGF1, CCL21, TRIM38, TAS2R9, BPIFB1, STAMBP, MORN1, DDX60, ROBO1, PRSS45P, MRPS22, EMSY,
SH2D1B, EIF4A3, CREM, SERPINB7, FGD3, HOXA3, CLASP2, PDE4D, UNC80, NOL11, SERPINB9, DDI1, TOMM5, SLC1A4, PRSS50, CALD1, GTF2H2, ZNF791, USP54, CDK5RAP2, GREB1, ANKRD28, PRKCH, DYNC2H1, HGF,
RERGL, RPUSD4, BTBD7, MAP1S, RASSF1, CDC42EP5, DTX1, SERPINI2, SFI1, RAB1A, POLI, LARP4, COL5A1, OR8H3, RAB3IL1, ZNF592, ADGRV1, PAX6, PYDC2, C1QTNF9B, DEPDC5, BTNL8, REP15, CNNM1, TJP2,
MEOX2, CMKLR2, DDX52, PIK3C2A, FRRS1L, ECT2L, DNAJB4, TBC1D3L, USP14, NCLN, WNT16, SAV1, DOCK4, UCN3, DMD, EVI5, FXYD6, ADGRF4, SYK, FAM171A1, MRPS5, NEDD1, CHP1, MACC1, CHEK2,
AJUBA, SNCG, IGHMBP2, HOXD10, HSD11B1, STK39, FIBCD1, CNTN6, LRRC37A3, PAGE5, SESTD1, KLHL4, LRBA, ZNF732, CD84, SAMD11, BEND5, TMEM109, SLC25A19, MAT1A, LPA, OR3A3, ANKHD1-EIF4EBP3, SGIP1, TLL1,
ST3GAL3, FRAS1, RABGAP1L, COL1A2, IFT38, GOLGA8N, NTN4, PAGE2
